microRNA set: UBXN7
Species: Homo sapiens
Database: miEAA, NPInter mature

microRNAs (32):
- hsa-miR-660-5p
- hsa-miR-483-3p
- hsa-miR-373-3p
- hsa-miR-548b-3p
- hsa-miR-520h
- hsa-miR-556-3p
- hsa-miR-21-3p
- hsa-miR-643
- hsa-miR-1976
- hsa-miR-877-3p
- hsa-miR-630
- hsa-miR-19a-3p
- hsa-miR-3163
- hsa-miR-573
- hsa-miR-214-3p
- hsa-miR-4264
- hsa-miR-2115-3p
- hsa-miR-224-3p
- hsa-miR-29a-3p
- hsa-miR-10b-3p
- hsa-miR-29c-3p
- hsa-miR-624-3p
- hsa-miR-616-3p
- hsa-miR-183-3p
- hsa-miR-449c-3p
- hsa-miR-29b-2-5p
- hsa-miR-136-3p
- hsa-miR-3121-3p
- hsa-miR-216b-5p
- hsa-miR-520g-3p
- hsa-miR-139-3p
- hsa-miR-522-3p
